Organism: Canis lupus familiaris
Source: Gene Ontology annotations
Aspect: cellular component
Evidence codes: IBA biological aspect of ancestor; IEA electronic annotation; ISS sequence or structural similarity

Genes annotated directly (8):
- CDC14A (cell division cycle 14A): is active in, IBA
- CDC42 (cell division cycle 42): located in, ISS
- EML1 (EMAP like 1): colocalizes with, IBA | located in, IEA
- EML2 (EMAP like 2): colocalizes with, IBA; IEA | located in, IEA
- EML4 (EMAP like 4): colocalizes with, IBA | located in, IEA
- KIF3B (kinesin family member 3B): is active in, IBA
- MAPKBP1 (mitogen-activated protein kinase binding protein 1): is active in, IBA
- WNK1 (WNK lysine deficient protein kinase 1): is active in, IEA

Genes annotated directly: located in, IEA (56):
KIF20B RACGAP1 RPS3 CENPE TUBB3 PKD2 SKA3 EFHC1 CDK1 TUBB1 YEATS2 HDAC3 PKP4 ESPL1 CCSAP TBL1XR1 KIF22 EML3 TPR KATNBL1 DYNLL1 MAK SPAG5 CKAP2L HECW2
NUMA1 NIN CLTC KIF20A ECT2 KIF23 GEM TUBB4A PKHD1 CDC7 KIF11 CCDC117 AGBL5 HEPACAM2 DPYSL2 NEDD9 SACK1D NCOR1 FAM161A TADA2A NUDC TBCK KATNAL1 NUDCD2 ANAPC7
FLCN DCDC2 IKBKG CDC16 NUP62 DIAPH1

Genes annotated directly: is active in, IBA | located in, IEA (12):
A0A8I3S0P2, CLASP1, CLASP2, KLHL22, LOC100683373, LOC119864915, LOC119868017, LOC119868166, MAD1L1, SKA1, SPOUT1, TPX2

Further genes annotated to more specific terms (28):
- KATNA1 (katanin catalytic subunit A1)
- MAP1S (microtubule associated protein 1S)
- STAG2 (STAG2 cohesin complex component)
- KIF18B (kinesin family member 18B)
- SMC1A (structural maintenance of chromosomes 1A)
- MAP10 (microtubule associated protein 10)
- RMDN1 (regulator of microtubule dynamics 1)
- MAPRE3 (microtubule associated protein RP/EB family member 3)
- GIT1 (GIT ArfGAP 1)
- MISP
- HAUS5 (HAUS augmin like complex subunit 5)
- CEP295 (centrosomal protein 295)
- HAUS6 (HAUS augmin like complex subunit 6)
- PRC1 (protein regulator of cytokinesis 1)
- ASPM
- IK (IK cytokine)
- CTTN (cortactin)
- RMDN3 (regulator of microtubule dynamics 3)
- RMDN2 (regulator of microtubule dynamics 2)
- KIF18A (kinesin family member 18A)
- NSMCE1 (NSE1 homolog, SMC5-SMC6 complex component)
- SMC3 (structural maintenance of chromosomes 3)
- CNTRL (centriolin)
- TUBG1 (tubulin, gamma 1)
- HAUS2 (HAUS augmin like complex subunit 2)
- RCC2 (regulator of chromosome condensation 2)
- PLK1 (polo like kinase 1)
- CDK5RAP2 (CDK5 regulatory subunit associated protein 2)

GO term: mitotic spindle
A spindle that forms as part of mitosis. Mitotic and meiotic spindles contain distinctive complements of proteins associated with microtubules.
Identifier: GO:0072686
Parent terms: is a spindle
Child terms with annotated genes: mitotic spindle astral microtubule (6); centralspindlin complex (2); mitotic spindle pole (25); mitotic spindle midzone (10); mitotic spindle microtubule (7)
